# carbohydrate transport

Organism: Mus musculus
Source: Gene Ontology annotations
Aspect: biological process
Evidence codes: IBA biological aspect of ancestor; IDA direct assay; IEA electronic annotation; TAS traceable author statement

The directed movement of carbohydrate into, out of or within a cell, or between cells, by means of some agent such as a transporter or pore. Carbohydrates are a group of organic compounds based of the general formula Cx(H2O)y.

Genes annotated directly (6):
- Mfsd12 (major facilitator superfamily domain containing 12): involved in, IEA
- Mfsd2a (MFSD2 lysolipid transporter A, lysophospholipid): involved in, IEA
- Mfsd2b (MFSD2 lysolipid transporter B, sphingolipid): involved in, IEA
- Slc2a2 (solute carrier family 2 (facilitated glucose transporter), member 2): acts upstream of or within, TAS PMID:15601832
- Slc50a1 (solute carrier family 50 (sugar transporter), member 1): involved in, IBA
- Slc5a4b (solute carrier family 5 (neutral amino acid transporters, system A), member 4b): acts upstream of or within, IDA PMID:22301059

Further genes annotated to more specific terms (58):
- Sgcb (sarcoglycan, beta (dystrophin-associated glycoprotein))
- Slc2a5 (solute carrier family 2 (facilitated glucose transporter), member 5)
- Slc2a10 (solute carrier family 2 (facilitated glucose transporter), member 10)
- Ins2 (insulin II)
- Acacb (acetyl-Coenzyme A carboxylase beta)
- Rab4b (RAB4B, member RAS oncogene family)
- Trarg1 (trafficking regulator of GLUT4 (SLC2A4) 1)
- Slc5a10 (solute carrier family 5 (sodium/glucose cotransporter), member 10)
- Slc45a4 (solute carrier family 45, member 4)
- Tsc2 (TSC complex subunit 2)
- Slc2a1 (solute carrier family 2 (facilitated glucose transporter), member 1)
- Slc60a2c (solute carrier family 60 member 2C)
- Sort1 (sortilin 1)
- Slc26a5 (solute carrier family 26, member 5)
- Selenon (selenoprotein N)
- Slc5a9 (solute carrier family 5 (sodium/glucose cotransporter), member 9)
- Dhrs7c (dehydrogenase/reductase 7C)
- Aqp7 (aquaporin 7)
- Aqp1 (aquaporin 1)
- Septin7 (septin 7)
- Slc5a11 (solute carrier family 5 (sodium/glucose cotransporter), member 11)
- Aqp3 (aquaporin 3)
- Slc45a2 (solute carrier family 45, member 2)
- Pdzk1ip1 (PDZK1 interacting protein 1)
- Aqp11 (aquaporin 11)
- Tmem144 (transmembrane protein 144)
- Zdhhc7 (zinc finger, DHHC domain containing 7)
- Slc23a2 (solute carrier family 23 (nucleobase transporters), member 2)
- Slc2a8 (solute carrier family 2, (facilitated glucose transporter), member 8)
- Slc5a3 (solute carrier family 5 (inositol transporters), member 3)
- Smpd3 (sphingomyelin phosphodiesterase 3, neutral)
- Fabp1 (fatty acid binding protein 1, liver)
- Tsc1 (TSC complex subunit 1)
- Ctns (cystinosis, nephropathic)
- Drd1 (dopamine receptor D1)
- Slc2a12 (solute carrier family 2 (facilitated glucose transporter), member 12)
- Slc2a7 (solute carrier family 2 (facilitated glucose transporter), member 7)
- Slc26a6 (solute carrier family 26, member 6)
- Aqp2 (aquaporin 2)
- Slc5a1 (solute carrier family 5 (sodium/glucose cotransporter), member 1)
- Slc2a3 (solute carrier family 2 (facilitated glucose transporter), member 3)
- Slc45a3 (solute carrier family 45, member 3)
- Sesn2 (sestrin 2)
- Slc5a4a (solute carrier family 5, member 4a)
- Ins1 (insulin I)
- Slc27a1 (solute carrier family 27 (fatty acid transporter), member 1)
- Slc26a7 (solute carrier family 26, member 7)
- Slc5a2 (solute carrier family 5 (sodium/glucose cotransporter), member 2)
- Slc2a4 (solute carrier family 2 (facilitated glucose transporter), member 4)
- Slc23a1 (solute carrier family 23 (nucleobase transporters), member 1)
- Abcb11 (ATP-binding cassette, sub-family B member 11)
- Aqp9 (aquaporin 9)
- Hnf1a (HNF1 homeobox A)
- Slc27a4 (solute carrier family 27 (fatty acid transporter), member 4)
- Slc45a1 (solute carrier family 45, member 1)
- Cd2ap (CD2-associated protein)
- Slc2a9 (solute carrier family 2 (facilitated glucose transporter), member 9)
- Enpp1 (ectonucleotide pyrophosphatase/phosphodiesterase 1)

Identifier: GO:0008643
Parent terms: is a transport
Child terms with annotated genes: oligosaccharide transport (4); polysaccharide transport (1); carbohydrate transmembrane transport (58)
